Organism: Homo sapiens
Source: ChEA3 tissue library, cervix
Content: genes co-expressed with the factor in samples of this tissue

Co-expressed genes (300):
ENO1P1, CTD-2561J22.2, AP000936.1, ANKRD20A4P, HSP90AB3P, RP11-435F17.1, RPL7P18, ARL6IP1P1, AC009414.1, HNRNPKP4, RPL3P13, AC009487.6, PPP1R17, RPL17P20, RPL17P50, PDCL2, MOGAT1, HMGB1P37, ZNF177, CBX1P1, RP11-81H14.3, RPS3AP41, AC073465.3, GS1-309P15.4, RP11-14K2.1,
ENPP4, MYL6P3, RPL5P25, RPS27P14, NBPF17P, RP11-445N18.3, MYL12BP2, RPL17P49, RP11-58K22.2, SYT6, RP11-763B22.11, C8orf89, RPL10P14, RPS15AP3, RPL23AP93, LRRC74A, C19orf84, UBBP3, TRGV6, AC138645.1, RP13-235E23.1, FABP5P1, RP3-369A17.6, NIPA2P4, EEF1A1P31,
APOOP5, FCER2, RP11-51O6.1, LAMTOR3P2, IGDCC3, CCT8P1, UBE2D3P2, KRT8P44, CDC42P5, AC004938.5, RPL31P12, NDUFA5P2, RP11-532L16.1, TYR, SNRPGP15, ZFP37, RP11-112N19.2, PRDM14, PPIAP16, PPP1R36, RP11-170M17.2, RP3-477M7.5, FGF9, YBX1P10, NDST3,
ZNF682, NPM1P48, AKAP7, PPIAP32, RPS7P15, ARHGDIG, RPL7P52, IGLC7, RGPD1, GKN2, MB21D2, CTD-2186M15.1, HSPA8P18, AC022182.2, RPSAP9, SNX31, CD200, PTPRCAP, RP11-407P2.1, LY75, MPHOSPH6, GDPD2, CXorf65, SNTG1, RPL17P43,
RPL6P7, RPS3AP39, RPS3AP29, DNAJC19P9, TP53AIP1, LACC1, SDHAF4, RPS3AP25, CTD-2547L16.3, RPS27P23, AC079922.2, CA2, EPHX4, ATP5MGL, RPL35P1, C14orf119, RAP1BP1, DUSP11, RP2, RBM18, SPMIP4, CCL20, TMEM17, ARSK, AC079807.3,
HNRNPA1P6, AC113404.1, SEC23B, CHMP2B, SLAMF1, CTD-2184D3.1, RPS15AP16, RP11-500M8.6, TNFSF18, ELOVL7, RIPK3, SPRYD7, CISD2, RPL21P104, YWHAZP3, RP11-364B6.2, DLL1, CWF19L2, TNNI2, SMIM30, C1orf210, RPL21P67, RNF6, EEF1A1P24, RPL23AP3,
CTD-3092A11.3, UBE2N, RPL34P23, CLDND1, GSKIP, CCDC28A, MAP1LC3C, NPM1P50, RPL7P20, AC006461.2, AC005251.3, BCAP29, INGX, ADA, TTC9, USP26, TIPRL, PAK1, KRTAP9-6, AREG, SUMO1, CRYBA1, CEP19, ZNF615, IL7R,
CTNNBL1, RALB, ZNF391, PRKAG2, CTD-2158P22.1, PSMA6, EREG, XCR1, TRIP4, RP1-99E18.2, STMP1, RP11-277B15.1, DSE, ANKDD1B, ADAMDEC1, CXCL3, RP11-190G13.4, CTD-2090I13.3, COMMD8, RP11-583F2.1, SNX6, ODAPH, MMP9, PEX2, MAPRE1,
ARG2, IL23A, ACRV1, RP11-732A19.1, PEX3, ATP6V1D, CNIH4, ARPC5, UBE2W, FASTKD2, MS4A4A, PDCD10, BATF, IL10, GPRASP3, RP11-30K9.1, KCNE1, RPS15AP24, TNRC18P1, STAM2, STAT4, MRPL39, FTLP6, LIPN, CCDC152,
PTGS2, CWC27, CTC-359D24.3, ATG4C, AC011933.2, RPLP1P6, SIGLEC8, VPS26A, RP11-456P18.2, ARL3, SEC61B, SNRPB2, MMP7, ABHD13, CHI3L1, DACH2, NKAPL, HSPE1P10, KLHL28, RPL7AP73, RPL12P17, CMTM7, NAT1, ARFIP1, COMMD2,
PLSCR1, TNIP3, MYL12B, ZRSR2, PSMG2, MOB4, CCDC167, VNN1, PECR, CD274, CAPZA2, CYCS, RP11-336N8.3, TNFAIP8, UBE2D3, RP11-617J18.1, CCL3, SYPL1, ATOX1, TMEM50A, RP11-188I24.1, CXCL8, TBC1D23, WBP4, TIGAR,
HLA-DQA2, RTBDN, FAM186A, SLC31A2, CD40, KLHL2, GTF2B, TNFSF8, RP11-10D7.5, GON7, GJB2, BIRC3, AC019109.1, TBX5, MRPS10, CCR7, ARL6IP1, MTND4P15, ANAPC13, MS4A7, IER3IP1, RPL5P24, TXNDC9, PCTP, TNFAIP6

Transcription factor: HNF4G (hepatocyte nuclear factor 4 gamma)
